negative regulation of cellular organofluorine metabolic process (GO:0090350)
Homo sapiens, miEAA, GO Annotations indirect mature

microRNAs (1):
hsa-miR-26b-5p
